# proteasome regulatory particle, base subcomplex

Organism: Dictyostelium discoideum
Source: Gene Ontology annotations
Aspect: cellular component
Evidence codes: IBA biological aspect of ancestor

The subcomplex of the proteasome regulatory particle that directly associates with the proteasome core complex.

Genes annotated directly (1):
- psmD9 (26S proteasome non-ATPase regulatory subunit 9): colocalizes with, IBA

Genes annotated directly: part of, IBA (9):
psmC2, psmC6, psmD4, psmC3, psmD2, psmC1, psmD1, psmC5, psmC4

Identifier: GO:0008540
Parent terms: is a protein-containing complex; part of proteasome regulatory particle
